# alpha-galactosidase activity

Organism: Escherichia coli K-12
Source: Gene Ontology annotations
Aspect: molecular function
Evidence codes: IBA biological aspect of ancestor; IDA direct assay; IEA electronic annotation

Catalysis of the hydrolysis of terminal, non-reducing alpha-D-galactose residues in alpha-D-galactosides, including galactose oligosaccharides, galactomannans and galactolipids.

Genes annotated directly (1):
- melA (alpha-galactosidase): enables, IDA PMID:2831880; IEA; IBA

Identifier: GO:0004557
Synonyms: melibiase activity
Parent terms: is a galactosidase activity
